# organelle organization

Organism: Homo sapiens
Source: Harmonizome dataset GO Biological Process Annotations 2023
Set type: biological process
Association: gene-biological process associations from curated gene annotations
Measurement: association by literature curation

A process that is carried out at the cellular level which results in the assembly, arrangement of constituent parts, or disassembly of an organelle within a cell. An organelle is an organized structure of distinctive morphology and function. Includes the nucleus, mitochondria, plastids, vacuoles, vesicles, ribosomes and the cytoskeleton. Excludes the plasma membrane. (Gene Ontology, GO_0006996)

Genes (419):
HPS3, NHERF1, ZW10, COG7, PLEKHM2, CHMP1A, BSCL2, TTC17, PRDX3, PAK4, ATXN7, KIFAP3, GOLGA2, STX4, MAST4, KAT6A, FAF2, CDCA8, CHCHD2, RANBP10, PEX12, CHMP4A, CCL7, CXADR, MCOLN1,
AUP1, GOLGA5, FGD5, SIRT5, RHOT2, MNS1, DIAPH3, KIF5C, PPARGC1A, PKD2, GORASP2, NECTIN2, ARFGEF1, CLUH, COG4, SH3KBP1, PNPLA3, SEC61A1, PEX3, BIN1, VAPA, UBXN2B, CAV2, ARHGEF7, SNX10,
PRKCI, AFG1L, COG6, MAST3, WDR81, CHMP2B, STOML2, PEX10, GORASP1, MTX1, DYM, COG5, ATAD3B, GOLGA8S, FAM161B, NSFL1C, FMNL3, NDP, CCL3, GOLGA8A, PLIN5, CHMP1B, CLASP2, TMED9, RAB6B,
ZMYM4, DRC9, PLCE1, GOLGA8CP, TMCC1, FGD1, PALLD, PARP1, THY1, RAB2B, PEX11A, FITM1, PACSIN1, CECR2, DYNC2H1, LARP4, ANK1, VPS4A, TOR1A, CDC42BPB, DST, ADCK1, PI4K2A, CCL11, ARL1,
KRT25, NAA10, MIEF2, CCL24, CYP26C1, PHB2, VPS4B, VPS11, PACSIN3, SLC25A36, GOLGA8Q, EIF2AK3, PINK1, PHB1, ATP8B3, PEX11B, CAMSAP1, FNBP1L, NEDD9, UBXN2A, PEX6, SURF4, SYNE3, AJUBA, CFAP61,
CHMP2A, DMTN, SEC16A, TTC29, CLASP1, HPS6, LNPK, HAX1, TMED10, FAM174B, COG1, CHGA, TSPO2, RHOT1, TERT, LONP2, GOLGA8M, CEP78, MARK1, TMED2, BCS1L, MTX3, TOR1B, RAB1A, CNTNAP1,
WDPCP, PYROXD2, FAM161A, KRT76, TMEM11, BLZF1, GOLGA8G, FGD4, FBXW8, ATAD3A, STRIP2, MICAL2, MTFR1, SIRT4, ROPN1, ATP8B2, VMP1, ARAP3, PRPF40A, RAB2A, NOL3, GOLGA6A, TRAPPC11, ARMC2, MDK,
OPA1, PIKFYVE, WTIP, CSNK1D, ZRANB1, RICTOR, HTT, CENPW, ODF1, MTX2, CATIP, PLEKHF1, SAR1B, BCAS3, COG2, CHMP5, PEX1, HSD17B10, VPS18, GOLGA8DP, DES, CHMP6, PEX2, TRAPPC8, STX17,
CCDC32, VPS13B, ATL2, ATP8B4, CHMP3, TMED6, FGD3, KRT13, EPS15, PEX14, STX7, KIF28P, RAB7A, MICAL1, CEP55, DPYSL2, ATAD3C, TPM1, SPTBN5, GABPB1, RAB30, DYRK3, IRAG2, PRR5, AGTPBP1,
RAB29, SYNE1, CFAP126, NOA1, RAB34, BRWD3, SNX11, MAST1, MAPKAP1, CHMP7, ZMYM3, NCKIPSD, PACSIN2, ROPN1B, SIPA1L3, GOLGA8K, GAK, MAST2, ZNF501, KRT4, PRKN, PEX7, MICAL3, MREG, SEC23IP,
MARK4, PDCD6IP, RAB1B, REEP5, SEC31A, YME1L1, MIA3, LYSMD3, ATL1, WASL, KIF3A, PHIP, PCLO, MYO18A, ABCD3, STRIP1, PRKD1, SEMA6A, RAB43, KRT16, RAB32, CFAP410, CUL7, COG3, GEM,
MTOR, VAPB, GOLPH3L, PPID, TMED3, TBC1D20, DNM1L, LONP1, NIPSNAP2, DIAPH1, GOLGA8N, TJAP1, FANCG, PRM1, GOLGB1, SLC25A33, PAK6, MTFR2, ABI2, ABCD2, COG8, TNFAIP3, WDR73, TMED4, GBF1,
BNIP1, GOLPH3, ABCD1, ATP8B1, SIPA1, OBSL1, VPS13C, ABCD4, RAB31, TRAPPC12, ABCA3, CHCHD2P9, SEC16B, TOR1AIP2, SORT1, CEP89, RANBP9, TMED7, NUMA1, RAB18, MLST8, GOLGA8IP, SEC31B, HACE1, JAGN1,
USP6NL, RAB8A, KIF9, CDC42, BRWD1, CHMP4C, TNIK, RNF112, KIF25, TANGO2, FMNL2, TMEM135, PI4K2B, DNAJA3, PITPNB, PLD2, MRAP, GOLGA8H, GBA1, ZFYVE16, ZFP69B, RB1, LMAN1, SMPD4, PLAAT1,
KIF4A, PPIA, GARIN4, SAR1A, KISS1, ZMYM6, CSNK1A1, WASF3, MAPK15, PRM2, MYC, CSPG5, PDZD8, GOLGA8T, YTHDF2, RAB38, CAPZB, NOS3, ZNF135, DOP1B, VPS51, TSGA10IP, TMED1, VPS13D, PEX19,
TAFAZZIN, CFL1, LIG4, HAT1, PEX16, SH3D19, ATL3, GOLGA6B, PARK7, GOLGA8J, GOLGA6C, RAB14, RHOU, PTCD2, CAV1, KLHL20, APOE, LIMD1, CIDEC, REEP6, OPTN, SPTSSB, ARHGAP21, ATP7A, CENPT,
NPLOC4, YTHDF3, CCL13, ARHGAP4, CCL2, TRIP11, FGD6, MSTO1, PLAAT3, SH3BGRL3, RAB3GAP1, CNN2, FITM2, BAG5, YTHDF1, LETMD1, GOLGA8O, LRRK2, CHCHD10

Link: http://amigo.geneontology.org/amigo/term/GO_0006996
